# Protanomaly

Organism: Homo sapiens
Source: Harmonizome dataset DisGeNET Gene-Disease Associations
Set type: disease
Association: gene-disease associations curated from genetic association studies
Measurement: genetic association by data aggregation from genome-wide association and other genetic association studies

A type of anomalous trichromacy associated with defective long-wavelength-sensitive (L) cones, causing the sensitivity spectrum to be shifted toward medium wavelengths. This leads to difficulties especially in distinguishing red and green. (Human Phenotype Ontology, HP_0200018)

Genes (19):
- AR (androgen receptor)
- CAD (carbamoyl-phosphate synthetase 2, aspartate transcarbamylase, and dihydroorotase)
- CD74 (CD74 molecule)
- CREBBP (CREB binding lysine acetyltransferase)
- CTNNB1 (catenin beta 1)
- DOCK3 (dedicator of cytokinesis 3)
- EIF4E (eukaryotic translation initiation factor 4E)
- HLA-C (major histocompatibility complex, class I, C)
- HMGB1 (high mobility group box 1)
- KAT6A (lysine acetyltransferase 6A)
- MED1 (mediator complex subunit 1)
- MPO (myeloperoxidase)
- OPN1LW (opsin 1, long wave sensitive)
- PAG1 (phosphoprotein membrane anchor with glycosphingolipid microdomains 1)
- PCBP4 (poly(rC) binding protein 4)
- PEBP1 (phosphatidylethanolamine binding protein 1)
- PKD1 (polycystin 1, transient receptor potential channel interacting)
- PPBP (pro-platelet basic protein)
- TINCR (TINCR ubiquitin domain containing)

Link: https://www.disgenet.org/browser/0/1/0/C3887980
